positive regulation of low-density lipoprotein particle clearance
Gallus gallus, Gene Ontology annotations

Any process that activates or increases the frequency, rate or extent of low-density lipoprotein particle clearance.

Identifier: GO:1905581
Synonyms: positive regulation of LDL clearance; up regulation of LDL clearance; up regulation of low-density lipoprotein particle clearance; up-regulation of LDL clearance; up-regulation of low-density lipoprotein particle clearance; upregulation of LDL clearance
Parent terms: is a positive regulation of lipoprotein particle clearance; is a regulation of low-density lipoprotein particle clearance
Regulates: positively regulates low-density lipoprotein particle clearance
Aspect: biological process
Evidence codes: IEA electronic annotation

Genes annotated directly (1):
- LDLRAP1 (low density lipoprotein receptor adaptor protein 1): involved in, IEA
